# MYT1L (myelin transcription factor 1 like)

Organism: Homo sapiens
Source: ChEA3 tissue library, osteoblast
Content: genes co-expressed with the factor in samples of this tissue

Co-expressed genes (300):
C1orf115 FAM153A RP11-467J12.4 HLA-V CDHR4 ASPHD1 NECTIN4-AS1 IGHVII-30-43 MORN3 MEFV DNAAF1 RASSF3 NET1 RP11-566K19.12 C22orf46P CTB-159G17.3 GDF11 CABP4 SLC9A4 AL354828.2 PALM3 NSRP1 USHBP1 CEACAM22P CACNG8
RP11-2I17.1 OR1X1P CA11 XKR4 CTB-134H23.3 RP11-814E24.1 DUX4L19 ZNF354B H2BC26 SPACA6 RHBG ESF1 TAF15 TCEANC2 HINT3 LAIR1 EIF4E1B PABIR3 SIGLEC10 MYOZ3 PLEKHA4 POU2AF1 VSIG1 DCX ZSWIM9
FAM74A4 CREB3L3 IFT54 AC007347.1 PRSS27 CENPB ZNF707 PSMC3IP NUDT16 GPR82 GUCY2EP ARHGAP11A HIRIP3 AC110926.4 GSG1L PCDH11Y ZNF326 FBXW4 LDHBP1 HTR3E HYAL4 SLC5A5 MAS1 XKR9 TAF3
ARL5C NFKBIB CDH12 ACKR2 SVOPL DRC8 CSF2RA CIMIP5 UPF3B RP11-231P20.2 OR4C3 CCL5 TCF23 LRG1 PYHIN1 TSLIG3C C1orf210 ADIPOQ ALDH1L1 RBM22P2 GXYLT1 TCEAL2 LCN8 CTC-281F24.3 SPATA21
CASP16P TMBIM7P PSMG4 RP11-483E23.2 MFAP1 EPB41L4A SH2D3A CHCHD7 SLC11A1 MARVELD3 CA14 CFAP92 CCR4 BCL2L2 PIWIL3 HMGN5 LRRC69 SAG RP11-492D6.3 MYO3B TSR2 CYP4B1 STAP2 HNRNPH3 ZC3H8
TRAK2 CACNA1F SLC34A1 NDUFV3 GABRG3 CDK11B C9orf85 ACSL6 SIAE RP4-701O16.5 MROH7 ELAVL4 P2RX5-TAX1BP3 LCK AC243687.1 IKZF3 UTP11 YWHAQP5 CD33 AC073657.1 HAMP CWC27 MS4A10 RASGRP3 C15orf40
SCIMP STUM WDR43 NSG1 SYP PRB1 UPB1 TMEM105 CEACAM1 MOGAT3 CYTH4 IGHG1 AP4S1 GRAP2 AC011380.8 ZNF157 SSX2B PDCD6IPP2 AC131263.1 BTNL9 RP11-216M21.1 PKP4 BORCS8 AC005086.2 SAP18
AC073065.3 RP11-153M7.3 ZNF835 PCNPP2 BNIP3P28 GPS2 MAP3K15 FBXO48 SNX8 KCNJ6 ARHGAP11B C12orf60 GPATCH4 KLB SLC16A10 WDR74 OLA1P2 MACC1 GEMIN6 BNIP3P37 ROPN1B ANKRD62 AC109486.1 DAND5 RNF20
RBM47 ZNF101 CTC-539A10.7 SCN2B BBLN RAB11FIP4 ELOC VWA5B1 HMGB1P39 KLHL6 CYP4F8 CFAP74 MTURN ADGRV1 CCDC88B CCDC34 IGIP HBG2 KBTBD12 ANP32A ANP32B CTD-3088G3.8 RPS6P20 PNLIPRP1 APOBEC3A
TMEM266 RP11-10O17.1 HNRNPA1P40 SEC14L3 SHC1P2 RNFT2 SLC4A1 RPS6KA5 HMCN2 CRYBB2P1 RP11-58E21.1 AC093826.1 MRPS5 ACBD7 MOCS2 SPIB SYTL1 TCEAL3 SCRT2 MUC4 GNG4 ORC4 BTBD17 RIMS2 FOXA2
ITGAL AP005901.1 HP MYADML LIM2 GAB2 DOCK8 INGX LILRA5 TNFRSF9 HERC2P8 IL40 AKR1D1 CHAF1A CTRC BPIFA2 PTGES3L NIBAN3 ZAN ALG14 HERC2P5 NDUFAF6 COA8 MGC2752 SLC27A5
CCDC13 LIN28A CNDP1 HAP1 CMB9-22P13.1 KCNJ5 ITGAX CHGB SPIRE2 KLHL33 HTATSF1 NPFFR1 PRAMEF7 SYF2 CCDC90B PIGP TMEM45B FAM221A RASAL1 FUT2 PAIP2B MS4A7 DSCAML1 RAD51C SAMD4A
